Organism: Homo sapiens
Source: Harmonizome dataset GO Biological Process Annotations 2025
Set type: biological process
Association: gene-biological process associations from curated gene annotations
Measurement: association by literature curation

Genes (46):
- ADAM10 (ADAM metallopeptidase domain 10)
- ADAM15 (ADAM metallopeptidase domain 15)
- ADAM8 (ADAM metallopeptidase domain 8)
- ADAMTS15 (ADAM metallopeptidase with thrombospondin type 1 motif 15)
- ADAMTS4 (ADAM metallopeptidase with thrombospondin type 1 motif 4)
- ADAMTS5 (ADAM metallopeptidase with thrombospondin type 1 motif 5)
- CMA1 (chymase 1)
- CTSG (cathepsin G)
- CTSK (cathepsin K)
- CTSS (cathepsin S)
- CTSV (cathepsin V)
- ELANE (elastase, neutrophil expressed)
- ENG (endoglin)
- EXOC8 (exocyst complex component 8)
- FLOT1 (flotillin 1)
- FURIN (furin, paired basic amino acid cleaving enzyme)
- GSN (gelsolin)
- HPN (hepsin)
- KIF9 (kinesin family member 9)
- KLK4 (kallikrein related peptidase 4)
- KLK5 (kallikrein related peptidase 5)
- KLK6 (kallikrein related peptidase 6)
- LAMC1 (laminin subunit gamma 1)
- MMP1 (matrix metallopeptidase 1)
- MMP10 (matrix metallopeptidase 10)
- MMP11 (matrix metallopeptidase 11)
- MMP12 (matrix metallopeptidase 12)
- MMP13 (matrix metallopeptidase 13)
- MMP14 (matrix metallopeptidase 14)
- MMP15 (matrix metallopeptidase 15)
- MMP19 (matrix metallopeptidase 19)
- MMP2 (matrix metallopeptidase 2)
- MMP3 (matrix metallopeptidase 3)
- MMP7 (matrix metallopeptidase 7)
- MMP8 (matrix metallopeptidase 8)
- MMP9 (matrix metallopeptidase 9)
- NCAPG (non-SMC condensin I complex subunit G)
- NOXO1 (NADPH oxidase organizer 1)
- PLG (plasminogen)
- PRSS2 (serine protease 2)
- PRSS58 (serine protease 58)
- SH3PXD2B (SH3 and PX domains 2B)
- TMPRSS6 (transmembrane serine protease 6)
- TOX4 (TOX high mobility group box family member 4)
- TPSAB1 (tryptase alpha/beta 1)
- WASHC1 (WASH complex subunit 1)

Gene list: extracellular matrix disassembly
A process that results in the breakdown of the extracellular matrix. (Gene Ontology, GO_0022617)
Link: http://amigo.geneontology.org/amigo/term/GO:0022617
